ATP-dependent peptidase activity (GO:0004176)
Homo sapiens, miEAA, GO Annotations indirect mature

microRNAs (130):
- hsa-miR-6890-5p
- hsa-miR-3165
- hsa-miR-500a-5p
- hsa-miR-6778-3p
- hsa-miR-151a-5p
- hsa-miR-4435
- hsa-miR-3122
- hsa-miR-193b-5p
- hsa-miR-5196-5p
- hsa-miR-21-5p
- hsa-miR-6499-3p
- hsa-miR-4646-5p
- hsa-miR-1273h-5p
- hsa-miR-342-3p
- hsa-miR-6788-5p
- hsa-miR-6779-5p
- hsa-miR-6848-3p
- hsa-miR-6799-5p
- hsa-miR-6715b-5p
- hsa-miR-6513-5p
- hsa-miR-6742-3p
- hsa-miR-200a-3p
- hsa-miR-6804-3p
- hsa-miR-1976
- hsa-miR-122-5p
- hsa-miR-6131
- hsa-miR-4511
- hsa-miR-372-5p
- hsa-miR-374a-5p
- hsa-miR-3689a-3p
- hsa-miR-484
- hsa-miR-6883-5p
- hsa-miR-6790-3p
- hsa-miR-7106-5p
- hsa-miR-5698
- hsa-miR-6506-5p
- hsa-miR-6852-5p
- hsa-miR-3178
- hsa-miR-4679
- hsa-miR-6804-5p
- hsa-miR-6768-5p
- hsa-miR-4740-3p
- hsa-miR-4325
- hsa-miR-149-3p
- hsa-miR-3664-5p
- hsa-miR-7151-3p
- hsa-miR-4638-3p
- hsa-miR-383-3p
- hsa-miR-3652
- hsa-miR-151b
- hsa-miR-363-5p
- hsa-miR-26b-5p
- hsa-miR-3155a
- hsa-miR-3116
- hsa-miR-4755-3p
- hsa-miR-1265
- hsa-miR-1914-5p
- hsa-miR-548s
- hsa-miR-204-3p
- hsa-miR-615-3p
- hsa-miR-3913-5p
- hsa-miR-3155b
- hsa-miR-887-5p
- hsa-miR-6727-3p
- hsa-miR-939-3p
- hsa-miR-3135b
- hsa-miR-4673
- hsa-miR-504-3p
- hsa-miR-30b-3p
- hsa-miR-6785-5p
- hsa-miR-4269
- hsa-miR-3690
- hsa-miR-6843-3p
- hsa-miR-3187-3p
- hsa-miR-30c-1-3p
- hsa-miR-619-5p
- hsa-miR-128-3p
- hsa-miR-3663-5p
- hsa-miR-3170
- hsa-miR-4728-5p
- hsa-miR-4438
- hsa-miR-4453
- hsa-miR-6747-3p
- hsa-let-7b-5p
- hsa-miR-4284
- hsa-miR-7977
- hsa-miR-4676-5p
- hsa-miR-371a-5p
- hsa-miR-16-5p
- hsa-miR-3689b-3p
- hsa-miR-30c-2-3p
- hsa-miR-4701-5p
- hsa-miR-4779
- hsa-miR-141-3p
- hsa-miR-215-5p
- hsa-miR-6780a-5p
- hsa-miR-4722-3p
- hsa-miR-6745
- hsa-miR-588
- hsa-miR-4430
- hsa-miR-4747-5p
- hsa-miR-4781-3p
- hsa-miR-4538
- hsa-miR-661
- hsa-miR-4662a-5p
- hsa-miR-4793-3p
- hsa-miR-617
- hsa-miR-192-5p
- hsa-miR-6855-5p
- hsa-miR-1343-3p
- hsa-miR-5089-5p
- hsa-miR-197-3p
- hsa-miR-24-3p
- hsa-miR-6858-3p
- hsa-miR-6783-3p
- hsa-miR-4645-5p
- hsa-miR-575
- hsa-miR-1228-3p
- hsa-miR-6089
- hsa-miR-6499-5p
- hsa-miR-143-5p
- hsa-miR-6504-3p
- hsa-miR-5680
- hsa-miR-20a-3p
- hsa-miR-450a-1-3p
- hsa-miR-5693
- hsa-miR-4716-5p
- hsa-miR-3689c
- hsa-miR-331-3p
- hsa-miR-6821-3p
